# lung pleomorphic carcinoma

Organism: Homo sapiens
Source: Rat Genome Database disease ontology annotations
Evidence codes: IEP expression pattern

A pleomorphic carcinoma that is characterized by the presence of malignant glandular or squamous cells associated with malignant giant and spindle cells and that is located in the lung.

Genes annotated directly (2):
- SLC3A2 (solute carrier family 3 member 2): disease progression, IEP PMID:30300664
- SLC7A5 (solute carrier family 7 member 5): disease progression, IEP PMID:30300664

Identifier: DOID:0080899
Parent terms: is a lung carcinoma; is a pleomorphic carcinoma
